Brugada syndrome 4
Mus musculus, Alliance of Genome Resources disease annotations

A Brugada syndrome that has material basis in heterozygous mutation in the gene encoding the beta-2 subunit of the voltage-dependent L-type calcium channel (CACNB2) on chromosome 10p12.

Identifier: DOID:0110221
Synonyms: BRGDA4; CACNB2-RELATED CONDITION
Parent terms: is a Brugada syndrome
Evidence codes: IEA electronic annotation

Associated genes (1):
- Cacnb2 (calcium channel, voltage-dependent, beta 2 subunit): implicated via orthology, IEA based on CACNB2 (Hsa)
